Organism: Homo sapiens
Source: CellMarker 2.0
Tissue: Peripheral blood
Condition: normal

Marker genes (5):
- CD14 (CD14 molecule): experiment (PMID 33072075)
- CD19 (CD19 molecule): experiment (PMID 33072075)
- CD1A (CD1a molecule): experiment (PMID 33072075)
- CD3: experiment (PMID 33072075)
- NCAM1 (neural cell adhesion molecule 1): reported as CD56; experiment (PMID 33072075)

Cell type: Monocyte lineage, Peripheral blood
Papers: Transcriptome Profiling of Human Monocyte-Derived Macrophages Upon CCL2 Neutralization Reveals an Association Between Activation of Innate Immune Pathways and Restriction of HIV-1 Gene Expression. Frontiers in immunology 2020 (PMID 33072075)
